Organism: Saccharomyces cerevisiae S288C
Source: Saccharomyces Genome Database phenotype annotations

Genes whose perturbation gives this phenotype (4):
- PDE2 (3',5'-cyclic-nucleotide phosphodiesterase PDE2): null, classical genetics, 20% reduction in the levels of YGP1 mRNA relative to wt in acetic acid treated cells using a lacZ re PMID:39065219; null, classical genetics, 27% reduction in the levels of YRO2 mRNA relative to wt in acetic acid treated cells using a lacZ re PMID:39065219
- CAR1 (arginase): overexpression, classical genetics, decreased transcription of AGR3 mRNA in the overexpressor relative to wt cells carrying the empty ve PMID:38882181
- HAA1 (Haa1p): null, classical genetics, reduction in the levels of TPO2 mRNA relative to wt in acetic acid treated cells using a lacZ report PMID:39065219; null, classical genetics, reduction in the levels of YGP1 mRNA relative to wt in acetic acid treated cells using a lacZ report PMID:39065219; null, classical genetics, reduction in the levels of YRO2 mRNA relative to wt in acetic acid treated cells using a lacZ report PMID:39065219
- RAS2 (Ras family GTPase RAS2): activation, classical genetics, marginal reduction in the levels of TPO2 mRNA in acetic acid treated cells using a lacZ reporter PMID:39065219; activation, classical genetics, marginal reduction in the levels of YGP1 mRNA in acetic acid treated cells using a lacZ reporter PMID:39065219; activation, classical genetics, marginal reduction in the levels of YRO2 mRNA in acetic acid treated cells using a lacZ reporter PMID:39065219

Phenotype: RNA accumulation: decreased (acetic acid)
Parent terms: is a RNA accumulation: decreased
